Breast - Mammary Tissue Female 40-49
Homo sapiens, Enrichr library GTEx Tissues V8 2023

Set type: genes expressed above or below average in a tissue or tissue sample
Resource: https://gtexportal.org/home/

Up-regulated or higher (59):
ABCB5, ADGRD2, AFP, ALX4, ANKRD30A, ANO1, ARHGEF38, ATP13A5, AUTS2, C1orf226, CCDC8, CCL28, CITED4, CLDN8, CMTM7, CRACR2B, CX3CL1, CYP4Z1, ELF5, ETV3L, GABRP, GSC, HCAR1, IL17RD, IL22RA2,
IRX1, IRX2, IRX3, IRX5, KIT, LAMC2, LMX1B, MAML2, MMP7, NFIB, NTN4, OBP2B, OVCH2, OXTR, PLEKHS1, PROM1, SAV1, SCUBE2, SFRP1, SLC26A5, SLC28A3, SLC39A6, ST8SIA2, STAC2, TANK,
TBC1D9, TCF7L2, TFAP2B, TFAP2C, TIGD2, TRPS1, TSHZ2, VGLL1, VTCN1
